Disease: Diabetic Cardiomyopathies
Species: Homo sapiens
Database: Comparative Toxicogenomics Database
Identifier: MESH:D058065

Marker or mechanism genes (8):
- AGT (angiotensinogen): PMID 29353218
- AGTR2 (angiotensin II receptor type 2): PMID 15587404, 16025228
- ATP2A2 (ATPase sarcoplasmic/endoplasmic reticulum Ca2+ transporting 2): PMID 16685413
- IGF2R (insulin like growth factor 2 receptor): PMID 36462176
- LEPR (leptin receptor): PMID 35235096
- RYR2 (ryanodine receptor 2): PMID 16685413
- SPP1 (secreted phosphoprotein 1): PMID 16980342
- TNF (tumor necrosis factor): PMID 17909696

Therapeutic target genes (7):
- IGF1 (insulin like growth factor 1): PMID 11375343
- APOA1 (apolipoprotein A1): PMID 18332268
- INS1: PMID 6225876
- KLK1 (kallikrein 1): PMID 16129698
- INS (insulin): PMID 20828608
- SRSF3 (serine and arginine rich splicing factor 3): PMID 40631627
- SLC25A4 (solute carrier family 25 member 4): PMID 18945756
